SULFADOXINE
Homo sapiens, DSigDB

Evidence: text mining of abstracts

Genes named with it (1):
- DHFR (dihydrofolate reductase): PMID 19607799, 23922363, 21738267, 21422213, 22889367, 24321120
